Okazaki fragment processing involved in mitotic DNA replication
Rattus norvegicus, Gene Ontology annotations

Any DNA replication, Okazaki fragment processing that is involved in mitotic cell cycle DNA replication.

Identifier: GO:1903461
Synonyms: DNA replication, Okazaki fragment processing involved in DNA replication involved in S phase involved in mitotic cell cycle; DNA replication, Okazaki fragment processing involved in DNA replication involved in S-phase involved in mitotic cell cycle; DNA replication, Okazaki fragment processing involved in mitotic nuclear cell cycle DNA replication
Parent terms: is a DNA replication, Okazaki fragment processing; is a mitotic cell cycle process; part of mitotic DNA replication
Aspect: biological process
Evidence codes: IBA biological aspect of ancestor

Genes annotated directly (1):
- Lig1 (DNA ligase 1): involved in, IBA
